Phenotype: protein/peptide modification: increased (N-benzyloxycarbonyl-L-leucyl-L-leucyl-L-leucinal)
Species: Saccharomyces cerevisiae S288C
Database: Saccharomyces Genome Database phenotype annotations
Parent terms: is a protein/peptide modification: increased

Genes whose perturbation gives this phenotype (1):
- UBP15 (ubiquitin-specific protease UBP15): null, classical genetics, 3-fold accumulation of polyubiquitinated Pex5p in oleic acid induced cells, treated with proteasomal PMID:21665945
